EF4
Caenorhabditis elegans, WormBase anatomy annotations

Identifier: WBbt:0007841
Parent terms: is a EF neuron

Genes expressed here: WBPaper00050266 (4):
- unc-47 (Vesicular GABA transporter)
- snf-11 (Transporter)
- unc-46 (Lysosome-associated membrane glycoprotein 5)
- unc-25 (Glutamate decarboxylase;Glutamate decarboxylase 1)
